Gene list: qaswed
Species: Homo sapiens
Database: Enrichr library Enrichr Users Contributed Lists 2020
Set type: gene lists contributed by users
Resource: https://maayanlab.cloud/Enrichr

Genes (264):
ATF2, NFATC2, NR3C1, PRDM1, SATB1, DNMT3A, NR4A1, SP1, HIVEP1, EGR1, AHR, RBMX, FOXL1, FOXD3, E2F4, MYCN, KLF8, GLI2, HDAC9, JUNB, ATF4, ZNF354C, USF1, DNMT1, FOXQ1,
SRF, TBP, STAT6, HNF1B, KLF6, SIRT1, HDGF, TFDP1, YBX1, RB1, CRX, TEAD4, ELF3, VDR, GABPA, HINFP, EZH2, HSF1, SMAD4, CRTC3, PTTG2, GATA3, ESR2, MAX, SRY,
PDX1, YY1, TP63, PAX5, TCF4, WT1, KLF5, UBTF, TWIST1, PPARG, ABL1, FEV, NF1, CREBBP, PAX8, HIPK2, ING1, BCL6, PGR, NFATC3, ETS1, LEF1, E2F6, NFIC, NR5A2,
NFKB1, POU3F1, SAMD9L, STAT1, PCBP1, TP73, CEBPB, EP300, STAT5A, RELA, PARP1, KLF13, POU5F1B, PAX6, TFDP3, NR1I2, CBFB, MIB2, SNAI2, NFYB, ELK1, DDIT3, SALL4, THRA, SPI1,
PML, JDP2, MIR133B, HOXD9, CEBPA, FOS, TFCP2, PITX1, SOX9, GTF2I, APC, THRB, MEF2A, ARNT, FOXP3, HIC1, HNF4A, KAT2B, HOXA5, KLF4, SMARCA2, NFIA, CREM, CRTC1, RXRA,
ZBTB7A, POU2F1, HOXA10, CEBPD, GATA1, ZBTB16, TCF3, NR1H2, ATF1, HNF1A, PLAU, NFE2, NRF1, ETV4, NCOA1, SMAD3, MYOG, PITX2, NR5A1, NFYA, ING4, FOXA2, TFAP2D, HDAC3, IRF2,
SPDEF, SREBF1, RELB, SOX10, TEAD2, HDAC4, MAPK14, ELK4, EIF4EBP1, STAT3, STAT2, MYBL2, FOXF2, MIR210, IRF1, ZEB1, POU5F1, REL, E2F1, RUNX2, NR1H3, RORB, SND1, HIF1A, HDAC2,
POU1F1, ATF3, JUN, MTF1, WWTR1, TP53, XBP1, SOX6, GFI1, GLI1, IRF9, MZF1, GATA2, VHL, KLF2, KLF10, JUND, ARID3A, ZNF281, MTA1, LMO2, PPARD, FOXA1, STAT5B, CACYBP,
FOXM1, ETS2, TFAP2C, ESR1, MEF2D, SP3, SPIB, NFYC, RBPJ, CDX2, NPM1, LTF, RARA, SREBF2, GATA6, RUNX1, PTTG3P, MBD2, REPIN1, FOSL2, HDAC1, BRCA1, CREB1, POU2F2, ZFHX3,
FOXJ1, SNAI1, PPARA, TFAP4, RUNX3, ZNF148, HEY1, TFAP2A, NFATC1, IRF7, PAX2, IKZF1, NFE2L2, IRF8, TEAD1, ATM, MYB, HDAC7, CEBPE, AR, NR2F1, PTTG1, ERCC2, TWIST2, NFKBIA,
FOXF1, USF2, PURA, FOXI1, ZEB2, HMGA1, E2F3, IKBKB, FOXC1, SMAD7, KLF11, FOXD1, SMARCA4, APEX1
